Organism: Mus musculus
Source: Gene Ontology annotations
Aspect: molecular function
Evidence codes: EXP inferred from experiment; ISO sequence orthology

Genes annotated directly (1):
- Slc16a1 (solute carrier family 16 (monocarboxylic acid transporters), member 1): enables, EXP PMID:32946811; ISO

GO term: succinate:proton symporter activity
Enables the transfer of a solute or solutes from one side of a membrane to the other according to the reaction: succinate(out) + H+(out) = succinate(in) + H+(in).
Identifier: GO:0097434
Synonyms: succinate:hydrogen symporter activity
Parent terms: is a succinate transmembrane transporter activity; is a solute:proton symporter activity
